# G protein-coupled receptor homodimeric complex

Organism: Saccharomyces cerevisiae S288C
Source: Gene Ontology annotations
Aspect: cellular component
Evidence codes: IBA biological aspect of ancestor

A protein complex that contains two G protein-coupled receptors (GPCRs) of the same subtype. Formation of a GPCR homodimer may be important for the transport of newly formed receptors to the cell surface, and the function of the receptor.

Genes annotated directly (1):
- STE2 (alpha-factor pheromone receptor STE2): part of, IBA

Identifier: GO:0038038
Synonyms: G-protein coupled receptor homodimer; G-protein coupled receptor homodimeric complex; GPCR homodimer
Parent terms: is a G protein-coupled receptor dimeric complex
